Organism: Dictyostelium discoideum
Source: Gene Ontology annotations
Aspect: molecular function
Evidence codes: IBA biological aspect of ancestor; ISS sequence or structural similarity

Genes annotated directly (2):
- PNKP (SAP DNA-binding domain-containing protein): enables, ISS; IBA
- DDB_G0282695 (hypothetical protein): enables, IBA

GO term: polynucleotide 3'-phosphatase activity
Catalysis of the reaction: a 3'end (2'-deoxyribonucleotide 3'-phosphate)-DNA + H2O = a 3'-end 2'-deoxyribonucleotide-DNA + phosphate.
Identifier: GO:0046403
Parent terms: is a phosphatase activity
